Set: IFI16 human tf ARCHS4 coexpression
Species: Homo sapiens
Database: Enrichr library ARCHS4 TFs Coexp
Set type: genes whose expression correlates most with the named gene across public RNA-seq samples
Resource: http://amp.pharm.mssm.edu/archs4

Genes (299):
LCP2, ERAP2, ARHGEF1, DENND1C, LGALS9, SEPTIN6, ERAP1, ARHGAP45, VNN2, STK17B, EDEM1, TAP2, GNAI2, DTX3L, DEF6, IL16, SH2B3, OSTF1, SASH3, CASP8, LSP1, PLEKHA2, SP100, PLXNC1, HLA-B,
VSIR, PLSCR1, TXNIP, BTN3A1, PSMB9, RASSF3, FPR1, LYN, PML, APBB1IP, LYST, PSMB8, PIK3CD, PARVG, MYO1G, CD74, CLEC7A, NCF1B, IRF1, SLFN5, S1PR4, TAP1, ADGRE5, MBNL1, ARAP1,
TAGAP, TNFRSF10C, ANKRD13A, DOCK11, ATP2A3, UBA7, SELL, STAT1, DOCK8, LAPTM5, DBNL, TRIM22, LAP3, RIGI, RASSF5, LY75, LY6E, PRKCD, EVI2A, MBD2, SYK, RCSD1, LRRK2, MX1, TYK2,
ISG20, TRIM38, CASP4, SMCHD1, STARD5, MYO1F, SAMD9L, ARAP2, HLA-C, MNDA, PTPRC, FCGR3A, HCK, GVINP1, TMEM154, NADK, DOK3, FNBP1, GBP2, NFKB1, LPXN, RASAL3, TRIM25, ARHGDIB, OAS2,
IRF2, HLA-DRB1, SAMD9, IFIT3, RNF149, PPP1R18, IL2RG, PARP12, SAMHD1, ICAM3, PARP10, TLR4, SH2D1A, RIPOR2, TBC1D10C, APOL6, NLRC5, INPP5D, IL10RA, ACTR3, PARP9, ISY1-RAB43, XPO6, IKZF3, CLEC2B,
SECTM1, GPSM3, CYBC1, GMIP, TNFRSF14, JAK3, CYTH4, IFI44L, SP140, TLR8, LILRB3, CHST11, ARHGAP27, CXCR1, APOBEC3A, IKZF1, PFN1, TLR1, NCKAP1L, RASSF2, TRANK1, KIAA0040, EFHD2, DDX60, THEMIS2,
OAS1, NIBAN1, TRAC, LRP10, CARD8, JAML, SP110, XAF1, RSAD2, TRAF3IP3, ETS1, CEACAM3, FLI1, ITGA4, WAS, AOAH, GBP5, GIMAP8, ARPC2, CD37, DOCK10, ARHGAP9, KLF13, FGD3, SSH2,
JAK1, BTK, IL17RA, ADCY7, GIMAP4, ALOX5, NLRC4, FAS, PLCB2, SMAP2, MOB3A, EVI2B, MCTP2, IRF7, STK4, TEP1, MYD88, PARP14, RPS6KA1, IFNGR1, PSD4, PRKCH, IL32, MYO9B, CLEC2D,
RAP1A, CD48, BTLA, ELF1, DAZAP2, TLR2, SH3KBP1, CCND3, LIMD2, CD3E, SEMA4D, MLKL, CD300A, CDC42SE1, CORO1A, NOD2, FCGR3B, CD53, IFIH1, GBP4, BTN3A3, TNFSF10, MPEG1, CSK, PPM1M,
WIPF1, SELPLG, DPYD, SIPA1, VASP, P2RY13, SBNO2, IFI44, MX2, NCF1C, CYTIP, NCF4, IFITM2, B2M, ARHGAP30, TGFBR2, NMI, CSF2RB, OAS3, HLA-A, RESF1, IRF9, TLR6, NCF2, EPSTI1,
FGL2, GMFG, PTK2B, FCGR2B, RUNX3, TRIM21, ARHGAP25, ARHGAP4, IL18R1, ITSN2, HLA-DPA1, LRRFIP1, PSTPIP1, ARPC5, CYTH1, ADAR, FMNL1, CTSS, DOCK2, SEPTIN1, ADAM8, IFI35, CARD11, PTPN22, IQGAP1,
MSN, MCL1, HLA-E, GRK2, SH3BP1, TGFB1, FPR2, NCF1, SNX20, PTPN6, STX11, VAV1, AKNA, RP11-1094M14.8, STAT6, LITAF, CASP1, RAC2, HCLS1, STAT2, PIK3AP1, DDX60L, FYB1, ARRB2
